ATG12
Saccharomyces cerevisiae, Enrichr library PPI Hub Proteins

Set type: proteins that physically interact with the named protein or belong to its complex
Resource: http://amp.pharm.mssm.edu/X2K

Genes (164):
REX2, HNRNPAB, GCD11, TGM3, CRM1, ECM10, HSP42, RB1CC1, RPN1, TIF1, HNRNPA3, REP1, DDX58, STF2, DHX36, MOV10, KNS1, RIM1, NUP116, DBP5, SSB1, RPC34, ATG4B, SF3B1, RPS29,
ATG17, SCC4, SNT1, AAC3, MAK32, IRC15, SNA4, CPR6, IPP1, ATG5, DDX6, HIST1H2BC, RPS22A, ATG12, RALB, FET3, ATG16, MDFI, RPT3, KAP122, PAU1, HOF1, RTG1, TECPR1, PFK1,
RMT2, PLSCR1, TEX1, MET18, SSA2, SPP382, VPS4, PTC6, RPL36, NRP1, EPRS, CSM3, KRTAP4-12, AHA1, KRT82, HTT, PTK2, CPA2, RAM1, MOT2, RPN5, SRL3, ATG10, DBP3, HOT1,
PRB1, ARC1, SWI4, EIF3E, LCB3, MTQ2, ARO1, ATG3, HNRNPUL1, EPB41L5, IFIH1, TCB1, ANP1, YME1, RAD18, ATG11, FDH1, SEC18, FET4, RPB5, TMA23, NEJ1, RPN6, OTUD4, RPN10,
EXOC4, FADD, GIP3, CIS1, POP7, PRM9, URE2, RPT1, TRM7, SNRPB2, MET10, PAN5, PMS1, WDFY3, EIF3A, PPX1, ARP2, LMNB1, MRPL23, SSA1, LSM1, CCDC59, MED7, RNMTL1, DKFZP666O0110,
ATG7, STN1, CDC37, LAG2, TYR1, GUS1, CAR2, PTC7, MED1, RPN11, SLT2, BECN1, MAVS, AAC1, ARG81, DDI1, RBS1, MET30, ATC1, MRPS23, SF3A1, KRT31, SPC2, SAM50, MAP1B,
RPN7, GFA1, GCR2, GABARAP, RPN3, KGD1, HNRNPA0, LAC1, SERBP1, LEO1, ATG16L1, CHTOP, RAB33B, FLX1
